Organism: Mus musculus
Source: miEAA, GO Annotations indirect mature

microRNAs (6):
mmu-miR-122-5p, mmu-miR-16-5p, mmu-miR-466d-5p, mmu-miR-466i-5p, mmu-miR-466k, mmu-miR-466l-5p

microRNA set: negative regulation of CD8-positive, alpha-beta T cell activation (GO:2001186)
